Organism: Homo sapiens
Source: TFLink, small-scale evidence

Targets (2):
- CD4 (CD4 molecule): inferred by curator [TRRUST]; PMID 8995707, 29087512
- IRS2 (insulin receptor substrate 2): inferred by curator [TRRUST]; PMID 20685959, 29087512

Transcription factor: EIF2AK2 (eukaryotic translation initiation factor 2 alpha kinase 2)
